# aceruloplasminemia

Organism: Homo sapiens
Source: Rat Genome Database disease ontology annotations
Evidence codes: EXP inferred from experiment; IAGP association of genotype and phenotype; ISS sequence or structural similarity

An iron metabolism disease that has material basis in a mutation in the ceruloplasmin gene characterized by progressive neurodegeneration of the retina and basal ganglia and diabetes mellitus.

Genes annotated directly (2):
- CP (ceruloplasmin): EXP from CTD PMID:12572680; IAGP from ClinVar; IAGP from OMIM; 20 more
- SLC40A1 (solute carrier family 40 member 1): EXP from CTD PMID:20655381

Identifier: DOID:0050711
Synonyms: CP-RELATED CONDITION; DEFICIENCY OF FERROXIDASE; familial apoceruloplasmin deficiency; hereditary hypoceruloplasminemia; NBIA10; neurodegeneration with brain iron accumulation-10
Parent terms: is a autosomal recessive disease; is a neurodegenerative disease; is a iron metabolism disease; is a inherited metabolic disorder
